PLEC-related muscular dystrophy-epidermolysis bullosa simplex spectrum disorder
Homo sapiens, GenCC gene-disease validity submissions

Identifier: MONDO:1060109

Genes (1):
- PLEC (plectin): definitive (autosomal recessive, ClinGen) PMID:17389230 PMID:21109228; strong (autosomal recessive, PanelApp Australia) PMID:22144912
